Organism: Mus musculus
Source: miEAA, Published specific tissue precursor

microRNAs (20):
mmu-mir-489, mmu-mir-10a, mmu-mir-6364, mmu-mir-6396, mmu-mir-196a-1, mmu-mir-3474, mmu-mir-6398, mmu-mir-691, mmu-mir-3965, mmu-mir-3535, mmu-mir-450a-2, mmu-mir-5124a, mmu-mir-6369, mmu-mir-3092, mmu-mir-24-2, mmu-mir-496b, mmu-mir-455, mmu-mir-3473f, mmu-mir-195b, mmu-mir-190a

microRNA set: Kidney
